GO term: beta-glucan biosynthetic process
Species: Saccharomyces cerevisiae S288C
Database: Gene Ontology annotations
Description: The chemical reactions and pathways resulting in the formation of beta-glucans.
Identifier: GO:0051274
Synonyms: beta-glucan anabolism; beta-glucan biosynthesis; beta-glucan formation; beta-glucan synthesis
Parent terms: is a glucan biosynthetic process; is a beta-glucan metabolic process
Child terms with annotated genes: (1->3)-beta-D-glucan biosynthetic process (11); (1->6)-beta-D-glucan biosynthetic process (7); cell wall beta-glucan biosynthetic process (12)
Aspect: biological process
Evidence codes: IEA electronic annotation

Genes annotated directly (1):
- TRS65 (Trs65p): involved in, IEA

Further genes annotated to more specific terms (24):
BIG1, CWH41, FKS1, FKS3, GAS1, GAS2, GAS3, GAS4, GAS5, GSC2, GTB1, HKR1, KAR2, KEG1, KNH1, KRE5, KRE6, KRE9, PBR1, RHO1, ROT2, SKN1, SMI1, UGP1
